Disease: Diabetes Mellitus, Non-Insulin-Dependent
Species: Homo sapiens
Database: DisGeNET, curated associations
UMLS: C0011860
Class: Disease or Syndrome

Associated genes (221):
- HNF4A: score 1.00; CTD, GENOMICS_ENGLAND, UNIPROT; 5 papers
- PAX4: score 1.00; CTD, GENOMICS_ENGLAND, UNIPROT; 1 papers
- PPP1R3A: score 1.00; CTD, GENOMICS_ENGLAND, UNIPROT; 1 papers
- AKT2: score 0.96; CTD, GENOMICS_ENGLAND, UNIPROT; 4 papers
- GCK (glucokinase): score 0.90; CTD, GENOMICS_ENGLAND; 4 papers
- IRS1: score 0.90; CTD, UNIPROT; 9 papers
- KCNJ11: score 0.90; CTD, GENOMICS_ENGLAND; 2 papers
- HNF1A: score 0.90; CTD, GENOMICS_ENGLAND; 1 papers
- NEUROD1: score 0.80; CTD, GENOMICS_ENGLAND, UNIPROT; 4 papers
- SLC2A4: score 0.80; CTD, UNIPROT; 6 papers
- HNF1B: score 0.80; CTD, GENOMICS_ENGLAND, UNIPROT; 5 papers
- ADCY5: score 0.70; CTD; 2 papers
- HMGA1: score 0.70; CTD; 1 papers
- INS: score 0.70; CTD; 10 papers
- INSR: score 0.70; UNIPROT; 3 papers
- PDX1: score 0.70; CTD; 2 papers
- ENPP1 (ectonucleotide pyrophosphatase/phosphodiesterase 1): score 0.70; CTD, GENOMICS_ENGLAND; 0 papers
- PPARG: score 0.70; CTD, GENOMICS_ENGLAND; 6 papers
- SLC2A2: score 0.70; CTD; 1 papers
- ABCC8: score 0.70; CTD, GENOMICS_ENGLAND; 2 papers
- TCF7L2: score 0.70; CTD; 3 papers
- TGFB1: score 0.70; CTD; 1 papers
- WFS1: score 0.70; CTD, GENOMICS_ENGLAND; 2 papers
- IRS2: score 0.70; CTD; 0 papers
- CAPN10 (calpain 10): score 0.70; CTD; 1 papers
- CDKAL1 (CDKAL1 threonylcarbamoyladenosine tRNA methylthiotransferase): score 0.70; CTD; 3 papers
- LIPC: score 0.68; CTD, GENOMICS_ENGLAND; 3 papers
- BCL2: score 0.67; CTD; 1 papers
- MAPK8IP1 (mitogen-activated protein kinase 8 interacting protein 1): score 0.62; CTD, UNIPROT; 1 papers
- EDN1: score 0.60; CTD; 1 papers
- EDNRA: score 0.60; CTD; 1 papers
- HMOX1: score 0.60; CTD; 3 papers
- HP: score 0.60; CTD; 1 papers
- ICAM1: score 0.60; CTD; 1 papers
- LEP: score 0.60; CTD; 1 papers
- LEPR: score 0.60; CTD; 4 papers
- NOS3: score 0.60; CTD; 2 papers
- TNF: score 0.60; CTD; 1 papers
- UCP2 (uncoupling protein 2): score 0.60; CTD; 2 papers
- ADIPOQ: score 0.60; CTD; 3 papers
- PPARGC1A (PPARG coactivator 1 alpha): score 0.60; CTD; 2 papers
- SIRT1: score 0.60; CTD; 1 papers
- TNFRSF1A: score 0.59; CTD; 1 papers
- NOS2: score 0.57; CTD; 1 papers
- KL: score 0.57; CTD; 1 papers
- CPT1A: score 0.56; CTD; 1 papers
- SNAP25: score 0.52; CTD; 1 papers
- ATP2A2: score 0.51; CTD; 1 papers
- EDNRB: score 0.51; CTD; 1 papers
- GCGR: score 0.50; CTD; 0 papers
- GCKR: score 0.50; CTD; 1 papers
- GLP1R: score 0.50; CTD; 1 papers
- KCNQ1 (potassium voltage-gated channel subfamily Q member 1): score 0.50; CTD; 3 papers
- MTNR1B: score 0.50; CTD; 5 papers
- PTPN1 (protein tyrosine phosphatase non-receptor type 1): score 0.50; CTD; 0 papers
- IGF2BP2: score 0.50; CTD; 0 papers
- RETN: score 0.50; CTD; 0 papers
- FTO: score 0.50; CTD; 1 papers
- SLC30A8: score 0.50; CTD; 6 papers
- GLIS3: score 0.50; CTD; 1 papers
- JAZF1: score 0.50; CTD; 1 papers
- THADA: score 0.49; CTD; 1 papers
- HMG20A: score 0.48; CTD; 1 papers
- NOTCH2: score 0.46; CTD; 1 papers
- PROX1: score 0.46; CTD; 1 papers
- GPD2: score 0.45; CTD; 1 papers
- UBE2E2: score 0.45; CTD; 1 papers
- KCNK16: score 0.45; CTD; 1 papers
- AP3S2: score 0.44; CTD; 1 papers
- MAEA: score 0.44; CTD; 1 papers
- GRB14: score 0.43; CTD; 1 papers
- PEPD (peptidase D): score 0.43; CTD; 1 papers
- CMIP: score 0.43; CTD; 1 papers
- CCND2: score 0.42; CTD; 1 papers
- ITGA1: score 0.42; CTD; 1 papers
- PAM: score 0.42; CTD; 2 papers
- DGKD: score 0.42; CTD; 1 papers
- PSMD6: score 0.42; CTD; 1 papers
- PLEKHA1: score 0.42; CTD; 1 papers
- ZFAND3: score 0.42; CTD; 1 papers
- NFATC2: score 0.41; CTD; 1 papers
- KSR2: score 0.41; CTD; 1 papers
- BRAF: score 0.40; CTD; 1 papers
- CAT: score 0.40; CTD; 2 papers
- CYBA: score 0.40; CTD; 1 papers
- ETS1: score 0.40; CTD; 1 papers
- GCG: score 0.40; CTD; 1 papers
- GNB3: score 0.40; CTD; 1 papers
- GP2: score 0.40; CTD; 1 papers
- GSTM1: score 0.40; CTD; 1 papers
- HHEX: score 0.40; CTD; 1 papers
- IAPP: score 0.40; CTD; 2 papers
- IL13RA1: score 0.40; CTD; 1 papers
- INPPL1: score 0.40; CTD; 2 papers
- PPARA: score 0.40; CTD; 1 papers
- MOK: score 0.40; CTD; 1 papers
- RNF6: score 0.40; CTD; 1 papers
- SCTR (secretin receptor): score 0.40; CTD; 1 papers
- SHBG: score 0.40; CTD; 1 papers
- ST6GAL1: score 0.40; CTD; 1 papers
- SLC1A2: score 0.40; CTD; 1 papers
- SLC2A1: score 0.40; CTD; 1 papers
- SOD1: score 0.40; CTD; 1 papers
- SOD2: score 0.40; CTD; 1 papers
- VPS26A: score 0.40; CTD; 1 papers
- CNKSR2: score 0.40; CTD; 1 papers
- JADE2: score 0.40; CTD; 1 papers
- AUTS2: score 0.40; CTD; 1 papers
- EPC2: score 0.40; CTD; 1 papers
- FGF21: score 0.40; CTD; 1 papers
- FAM234A: score 0.40; CTD; 1 papers
- USP48: score 0.40; CTD; 1 papers
- ZNF257: score 0.40; CTD; 1 papers
- KLF14: score 0.40; CTD; 1 papers
- MIR126: score 0.40; CTD; 1 papers
- MIR375: score 0.40; CTD; 1 papers
- CASP3: score 0.39; CTD; 1 papers
- TNFRSF1B: score 0.39; CTD; 1 papers
- OGG1: score 0.38; CTD; 1 papers
- SFRP4: score 0.38; CTD; 1 papers
- EGFR: score 0.37; CTD; 1 papers
- GPX1 (glutathione peroxidase 1): score 0.37; CTD; 2 papers
- NFKB1 (nuclear factor kappa B subunit 1): score 0.37; CTD; 1 papers
- ADAMTS9: score 0.37; CTD; 2 papers
- MIR27A: score 0.37; CTD; 1 papers
- HBA1: score 0.36; CTD; 1 papers
- PCSK2: score 0.36; CTD; 1 papers
- PRKCB: score 0.36; CTD; 1 papers
- MIR144: score 0.36; CTD; 1 papers
- MIR192: score 0.36; CTD; 1 papers
- TIMP1: score 0.35; CTD; 1 papers
- ATF3: score 0.34; CTD; 1 papers
- SLC22A3: score 0.34; CTD; 1 papers
- TMEM18: score 0.34; CTD; 1 papers
- C2CD4A: score 0.34; CTD; 1 papers
- MIR221: score 0.34; CTD; 1 papers
- C3: score 0.33; CTD; 1 papers
- C2CD4B: score 0.33; CTD; 1 papers
- FAS: score 0.32; CTD; 1 papers
- ATP2A3: score 0.32; CTD; 1 papers
- CBS: score 0.32; CTD; 1 papers
- HK1 (hexokinase 1): score 0.32; CTD; 1 papers
- RELA: score 0.32; CTD; 1 papers
- MIR130B (microRNA 130b): score 0.32; CTD; 1 papers
- MIR222: score 0.32; CTD; 2 papers
- CISD2: score 0.32; CTD; 1 papers
- MIR423: score 0.32; CTD; 1 papers
- MIR483: score 0.32; CTD; 1 papers
- ECE1: score 0.31; CTD; 1 papers
- HLA-DRB5: score 0.31; CTD; 1 papers
- PAX6 (paired box 6): score 0.31; CTD; 1 papers
- ITLN1: score 0.31; CTD; 1 papers
- CCDC92: score 0.31; CTD; 1 papers
- MIR10B: score 0.31; CTD; 1 papers
- MIR140: score 0.31; CTD; 1 papers
- MIR142: score 0.31; CTD; 1 papers
- MIR200A: score 0.31; CTD; 1 papers
- MIR203A: score 0.31; CTD; 1 papers
- MIR204: score 0.31; CTD; 1 papers
- MIR214: score 0.31; CTD; 1 papers
- MIR30A: score 0.31; CTD; 1 papers
- MIR98: score 0.31; CTD; 1 papers
- MIR377: score 0.31; CTD; 1 papers
- BCL2L1: score 0.30; CTD; 1 papers
- BHMT (betaine--homocysteine S-methyltransferase): score 0.30; CTD; 1 papers
- CASP8: score 0.30; CTD; 1 papers
- CDO1: score 0.30; CTD; 1 papers
- CYP1A2: score 0.30; CTD; 1 papers
- HPX: score 0.30; CTD; 1 papers
- ID1: score 0.30; CTD; 1 papers
- SMAD5: score 0.30; CTD; 1 papers
- MAT1A: score 0.30; CTD; 1 papers
- NKX6-1: score 0.30; CTD; 1 papers
- S100A6: score 0.30; CTD; 1 papers
- BCL2L11 (BCL2 like 11): score 0.30; CTD; 1 papers
- MRAS: score 0.30; CTD; 1 papers
- ZC3HC1: score 0.30; CTD; 1 papers
- NUS1: score 0.30; CTD; 1 papers
- SMIM43: score 0.30; CTD; 1 papers
- KCNU1: score 0.30; CTD; 1 papers
- MIRLET7D (microRNA let-7d): score 0.30; CTD; 1 papers
- MIR125B1: score 0.30; CTD; 1 papers
- MIR127: score 0.30; CTD; 1 papers
- MIR141: score 0.30; CTD; 1 papers
- MIR181C: score 0.30; CTD; 1 papers
- MIR195: score 0.30; CTD; 1 papers
- MIR205: score 0.30; CTD; 1 papers
- MIR215: score 0.30; CTD; 1 papers
- MIR17HG: score 0.30; CTD; 1 papers
- MIR151A: score 0.30; CTD; 1 papers
- MIR335: score 0.30; CTD; 1 papers
- MIR339: score 0.30; CTD; 1 papers
- MIR409: score 0.30; CTD; 1 papers
- MIR485 (microRNA 485): score 0.30; CTD; 1 papers
- MIR432: score 0.30; CTD; 1 papers
- MIR487B: score 0.30; CTD; 1 papers
- MIR33B: score 0.30; CTD; 1 papers
- MIR532: score 0.30; CTD; 1 papers
- MIR628: score 0.30; CTD; 1 papers
- MIR92B: score 0.30; CTD; 1 papers
- MIR744: score 0.30; CTD; 1 papers
- MIR885: score 0.30; CTD; 1 papers
- MIR939: score 0.30; CTD; 1 papers
- MIR1249 (microRNA 1249): score 0.30; CTD; 1 papers
- MIR1296: score 0.30; CTD; 1 papers
- MIR1307: score 0.30; CTD; 1 papers
- MIR1306: score 0.30; CTD; 1 papers
- MIR1228: score 0.30; CTD; 1 papers
- MIR1226: score 0.30; CTD; 1 papers
- MIR1260A: score 0.30; CTD; 1 papers
- MIR1301: score 0.30; CTD; 1 papers
- MIR1908: score 0.30; CTD; 1 papers
- MIR2116: score 0.30; CTD; 1 papers
- MIR3173: score 0.30; CTD; 1 papers
- MIR1260B: score 0.30; CTD; 1 papers
- MIR4516: score 0.30; CTD; 1 papers
- MIR4482: score 0.30; CTD; 1 papers
- MIR7704: score 0.30; CTD; 1 papers
- MIR8061: score 0.30; CTD; 1 papers
- MIR6741: score 0.30; CTD; 1 papers
- MIR6803: score 0.30; CTD; 1 papers
